# plasma membrane (part 1 of 2)

Organism: Homo sapiens
Source: Harmonizome dataset COMPARTMENTS Curated Protein Localization Evidence Scores
Set type: cellular component
Association: protein-cellular component associations by integrating evidence from manual literature curation
Measurement: association by literature curation

The membrane surrounding a cell that separates the cell from its external environment. It consists of a phospholipid bilayer and associated proteins. (Gene Ontology, GO_0005886)

Genes (4422):
ITGA8 ITGA1 ITGA2 ITGA3 ITGA4 TRHR ITGAV ITGAL ITGAD ART3 ART4 PRKAR2A PRKAR2B MAGT1 OR2K2 CALM2 CALM3 CALM1 PTPN13 HLA-DQB1 HLA-DQB3 HLA-DQB2 OR52N4 OR52N5 OR52N2
OR52N1 LRRC26 ALPP ALPI ALPL OR8U3 NPC1 DAG1 OR1S1 OR1S2 FCER1A GJC2 GJC1 CRIPTO SLC17A5 SLC17A3 ITCH ADRA2C SMPD3 NPY2R PLA2G3 CCDC78 EPB41L3 DKK1 OR6V1
CNR1 ADAM10 ADAM12 G3BP1 OPALIN OR2T34 OR2T35 OR2T33 OR4A47 ATP7A ATP7B GJB6 GABBR1 ARHGAP44 CDC42EP2 TESC AOC2 ADCY1 ADCY2 ADCY3 ADCY10 OPN1MW KCNA5 OR8J3 OR8J1
OR2C3 OR2C1 OR51A2 MRGPRF MRGPRG MTM1 SPATA13 GPR146 GPR142 GPR143 GPR148 GPR149 HLA-B DAGLA DAGLB RIN1 RASA3 AMER1 OR5J2 GPR152 GPR150 GPR157 OR4L1 ADGRL4 ADGRL2
ADGRL3 ADAP1 ADAP2 NOTCH4 NOTCH2 NOTCH3 RAPGEF6 RAPGEF2 NMBR GLDN MARK1 MARK2 MARK3 AIF1 STOM OR13G1 GPC1 GPC4 OR10S1 CALY RFFL LSAMP CSF1R OR7A5 CYTH1
GCGR CYTH3 CYTH2 CYTH4 CDH20 FLRT1 FLRT3 FLRT2 CD247 LYPD3 RGS2 CD28 CD27 CD24 FAT1 OR4F29 OR4F21 OR8B2 OR8B3 OR8B4 OR8B8 NLGN4X NCR1 OR5B3 OR5B2
OR4D1 OR4D2 OR4D5 OR4D6 ADGRD2 ADGRD1 KRIT1 TRABD2A SCRIB PRTN3 CTSG AMMECR1 GPR62 GPR63 GPR61 GPR68 OR14J1 NRCAM LYN FERMT2 USP6NL SI NRP1 OR1J4 SIGLEC10
EPOR OR2M2 BASP1 SLC23A2 FCRL6 HTR1D PDCD1LG2 AGER GRIA4 SCNN1B SCNN1A SCUBE1 GLRB EPHA5 EPHA3 EPHA2 EPHA1 CD200R1 ARL6 TF NECTIN1 MC3R SLC4A4 SLC4A1 ITGB1
ITGB3 ITGB2 ITGB5 ITGB4 ITGB7 ITGB8 IL9R C1QBP TAAR5 TAAR6 TAAR1 TAAR2 TAAR8 ABCB6 ABCB5 ABCB4 KCNV2 ITGA10 ITGA11 CCKBR SLCO2B1 CD58 STIM1 STIM2 ANTXR1
ANTXR2 OR51S1 C8A MAP7 PTPN22 MAPT HLA-DQA1 HLA-DQA2 UTS2R OR4K13 CHRNA4 CHRNA5 CHRNA6 CHRNA7 CHRNA1 CHRNA2 CHRNA3 FSHR MUC4 PTH2R MDGA1 SLCO1A2 CXADR NPY1R TTC17
SLC31A1 CATIP CEMIP EPCAM PCM1 RAB40AL P2RX2 DST GRIN3A FADD PCDH12 PVR ALPG COMT OR52L2P MS4A2 DSC3 DSC1 OR2F1 MAPK3 MAPK1 SERPINA5 MUC17 MUC16 MUC12
OR52K1 GPR119 OR2L3 RASGRP2 RASGRP3 RASGRP1 RASGRP4 HCK P2RY14 P2RY10 P2RY11 P2RY13 OR5W2 OGT XG CRHR1 FCHO1 GEM RIC8B OR1E2 OR1E1 MIEN1 DRD5 DRD3 DRD1
ENTPD2 TBXA2R APBB1 DIAPH1 GABRR1 GABRR2 HSD17B7 PARD3 PSKH1 IL33R TNFRSF21 TNFRSF25 SLC29A2 SLC29A1 OR5AK3P OR10Z1 CD244 PFKM CDH11 CDH13 CDH12 CDH15 CDH19 CDH18 OR4A16
OR4A15 NPBWR1 HTR1A CKAP4 ITSN1 TREH NPHS2 NPHS1 TMEM50B CD52 CD53 CD55 CD59 SLC11A1 OR9I1 OR5D18 OR5D13 OR5D14 OR5D16 TCIRG1 EEA1 NPFFR2 NPFFR1 TRADD F2RL3
F2RL2 F2RL1 NPBWR2 SLC52A1 SLC52A3 SLC52A2 OR2AK2 CALHM1 HPN KRAS ADAM9 ERMAP ITM2C OR1M1 ACVR1 TBC1D10C TBC1D10A ENOX2 TMEM67 SLC7A9 MCAM ITM2B PTPRCAP DUOX1 RAB22A
OR5H15 OR5H14 OR7E24 OR10R2 OR11L1 NOX1 MTFR1 CYSLTR2 CYSLTR1 PTGIS PTGIR PDE2A ESYT1 ESYT2 ESYT3 CXCR3 CXCR2 CXCR1 CXCR6 CXCR5 CXCR4 CLRN1 OR9A2 OR9A4 PALM
OR2V2 TBC1D10B PRSS8 DLL1 NAALADL1 AQP7 AQP4 AQP5 AQP2 AQP3 ADORA1 ADORA3 RACK1 ARL4A KCNS1 KCNS3 SLCO2A1 OR2M5 OR2M4 OR2M7 OR2M3 S100A12 CACNA2D1 GRK5 ADGRA1
ADGRA3 ADGRA2 SYNE1 SYNE2 OR8B12 STK10 GPR15 GPR19 GPR18 KCNMA1 OR14C36 ZNRF3 ZNRF2 SIT1 PLCG2 PLA2R1 CTNNA1 OR5AU1 TM7SF3 GP6 OR13J1 LCT NPY4R GABRB1 GABRB3
OR56A4 OR56A3 OR56A1 TGFA PREX1 SLC14A2 SLC14A1 OXGR1 OR10J5 OR10J1 OR10J3 GRIN1 SWAP70 PHLDA3 LRPAP1 OR6P1 MGRN1 MR1 APP APC MRGPRE APLNR CLIC4 AP2A1 CSF2RB
CSF2RA DMD GAB2 MPIG6B OR8U1 EREG ASAP2 OCRL CALCRL OLR1 IL4R ABCG1 ABCG2 PLSCR2 PLSCR3 PLSCR1 SLA2 PKD1 PPAN-P2RY11 GNA15 OR51H1 RAP1B OR51V1 LDLR CAVIN3
OR52L1 HVCN1 OR5T1 OR5T3 OR5T2 ATP6V0A4 ATP6V0A1 ATP6V0A2 ATP5F1A ENDOU FLVCR2 RECK INSR CFAP410 PRF1 GP1BA EDNRA EDNRB CABP2 CABP1 CAVIN2 BMX OR5B17 CCDC6 OR6X1
KEL STAB1 STAB2 ECE1 OR6C75 OR6C74 CAV2 CAV3 CAV1 SKAP2 SKAP1 KIR3DL1 KIR3DL2 KIR3DL3 SIGMAR1 OR2T10 OR2T11 OR2T12 OR7G2 OR7G3 OR7G1 ZP1 ZP3 ZP2 ZP4
TTYH3 OR9Q2 OR9Q1 HTR2A HTR2C HTR2B P2RX7 ATP5PO ATP5F1B MET NHERF2 GABRQ GABRP GABRE GABRD OR3A1 OR3A2 OR3A3 GRIA3 OR8H1 OR8H2 OR8H3 CHRFAM7A GNG5 OMG
CYBB CTNS FRS2 B4GALT1 FCN1 OR5L1 OR5L2 PTPN3 GPR50 OR4B1 AJAP1 HCAR2 HCAR1 HMOX2 KARS1 PDCD10 OR14K1 PRNP TMEM59 OR1B1 MGST2 VAPA DMTN CBLIF PRKG1
PDGFRB PDGFRA AGRN OR13A1 F2R IHH NTSR2 NTSR1 OR4D11 BAG4 IL1RAP KANK1 FZD9 OR10W1 PICK1 LPXN CSF3R TYRO3 MME ALOX15B ITLN1 TULP3 TULP1 MC5R LPAR3
LPAR6 LPAR4 LPAR5 LIMS1 ACKR3 GPER1 C5AR2 C5AR1 OR51F1 OR51F2 ARHGEF2 CDH8 RHBG MAEA CDH2 RBSN AOC3 SLC7A8 SLC7A5 SLC7A3 AMER2 ADGRF1 ADGRF2P ADGRF3 ADGRF4
SLITRK6 PIK3C2A OR2V1 OR2AP1 DCSTAMP GPR45 GHR OR1J2 OR1J1 CHRM5 CHRM4 CHRM3 CHRM2 CHRM1 JAML RHBDF2 CTNND1 OR5AP2 DUSP15 GSK3B CARD11 GPR141 FGF10 GPBAR1 KCNJ12
KCNJ16 OR56B4 OR56B1 MLC1 CDC42SE2 CDC42SE1 OR5AK2 AKTIP TNFRSF10C CLCA2 OR14A16 OR11G2 AQP1 SLCO5A1 NHS NOS3 SMAGP RHAG LAMP5 LAMP1 TRPM8 TRPM4 CD81 CD86 SLC8A1
CD8A CD8B KIRREL1 SLC51A SLC51B RTN4RL1 RTN4RL2 NCAM1 NCAM2 TICAM2 FER FES DLG1 KIR2DS4 SLC28A1 OR2H2 OR2H1 BIN2 SYTL1 SYTL2 OR51Q1 OR10G4 PLEKHH2 IL10RB MSLN
DNAJB4 CIB1 CELSR3 CELSR2 CELSR1 SVIL CLCNKB ATP6V0D2 FCAR PTPN2 PTPN7 PTPN4 ARRB2 GPNMB AGPAT3 HTR4 SLC34A1 SLC34A2 OR2AE1 CCNY ADRA1A ADRA1B ADRA1D GABRG3 GABRG1
FRMPD2 CHP2 MLKL KIF18A TGM3 OR5AC2 RALB RALA OR10G7 OR10G6 OR10G3 OR10G2 OR10G9 GRIK1 GRIK2 GRIK3 GRIK4 GRIK5 GLRA1 XCR1 INPP5K CNST ADAM28 ANXA3 SLC19A2
TRGC2 FAF1 PGM5 BCAP31 PXN MMP17 KCNK18 GPRC5D GPRC5A GPRC5C RIGI GPR17 OR8K1 OR8K3 GNB1 RP2 SYMPK ADGRV1 CLN3 OR51I1 OR51I2 HRAS OR52I2 OR52I1 GPR179
GPR171 GPR174 GPR176 SH3YL1 OR5I1 LANCL2 APLP1 OR4M2 OR4M1 SCTR OXER1 SGIP1 LTB4R PGAP6 SGMS2 EPS15 OR14A2 OR1G1 LPP ARL4D ARL4C JAM2 PSEN1 VIPR2 VIPR1
CACNG8 CACNG3 CACNG6 CACNG7 COPB1 SNX18 ICAM4 NRG1 NRG3 CORIN PPIP5K1 CLASP2 OR10T2 CLEC2D OR6B1 OR6B2 OR6B3 MRGPRX4 MRGPRX1 MRGPRX3 MRGPRX2 AXIN1 CD33 CD34 CD36
CD37 APCDD1 OR7A2P CD3D CD3E CD3G OR9K2 PLCE1 DEF6 FCGR3A FCGR3B CD22 CCR10 OR51A4 OR52A1 RHOB RASGRF1 RASGRF2 NCS1 TRAF6 OR5A2 OR5A1 GRM8 GRM4 GRM6
GRM7 OR4E2 OR4C46 OR4C45 FLT4 GPR78 FLT1 COL25A1 TSHR OR14I1 OR4X1 OR4X2 TMED10 SLCO6A1 CD180 TLN2 LCK OR5AS1 SDC4 SGCE SGCD SGCB NKD2 CNTN2 DGKZ
DGKQ DGKH DGKD EMCN FLOT1 FLOT2 ANK1 ANK2 ANK3 RAMP3 SSH1 OR8K5 GPR153 ATRAID EPHB3 EPHB1 EPHB4 MELK MC2R C6orf89 TENM2 GOPC OR56A5 STEAP2 STEAP4
CBL SLC22A6 SLC22A9 ABCA7 ABCA3 NMUR2 NMUR1 MAS1 RNF34 PALS1 SNTG1 SNTG2 CHRNB1 CHRNB3 CHRNB2 CHRNB4 HBEGF MAP2K2 OR4P4 GRPR OR2B11 OR5AN1 SPPL2B GAP43 ATP1A4
ATP1A3 ATP1A2 ATP1A1 SPHK1 KISS1R NRXN1 OR4D9 CFLAR HLA-DPA1 DENND4C ZAP70 RAC3 RAC1 GALR3 GALR2 GALR1 MRC1 MYO1G MYO1C MYO1A TAX1BP3 SLC39A14 BMP1 TTC8 MPZ
GRIN2B GRIN2C GRIN2A GRIN2D IL6ST OR8S1 ZFYVE27 CDK16 CDK14 MMP25 HLA-DRB3 HLA-DRB4 HJV AAMP IL6R PARD6B PARD6A OR2G3 OR2G2 OR2G6 STOML2 NT5E GNAS SLC43A1 TREML1
OR51T1 MUC20 OR52J3 WWC1 GPR101 EPM2A GNRHR OR5V1 LGR5 LGR4 TMEM127 TMEM123 S100A9 S100A8 S100A6 TUSC3 SHB SHH OR1D4 STX6 TFR2 MLNR SMO CX3CR1 ATP8B2
ATP8B1 ATP8B4 MCOLN1 RTN4R ACVRL1 PLP1 PLP2 OR6A2 IGHM DAB2IP TRDN MCC FERMT1 NISCH CR1 CD63 CD68 OR7A17 PSCA PKN1 KCNE2 KCNE1 CSNK1D OR51L1 CUBN
OR52B6 OR52B4 SLC28A3 ACKR5 GPR183 KCNIP2 RAB23 RAB25 GLRA3 GLRA2 ARRDC4 ARRDC1 ARRDC2 ARRDC3 OR4C15 OR4C16 OR4C11 OR4C13 OR4C12 TGFBR1 OR2AJ1 TJP1 OR5AR1 SLC3A2 SLC3A1
OR1L8 OR1L4 OR1L6 OR1L1 OR1L3 NLRP10 CACNB3 CACNB2 CACNB1 CACNB4 GNAT2 PCDH7 ATF4 PLPP3 PLPP1 KIAA0319 PTGER4 PTGER1 PTGER2 PTGER3 OR13C4 OR13C5 OR13C2 OR13C3 OR13C8
OR13C9 TNFRSF8 PLSCR4 OXTR NCKAP1L PARM1 CA9 CA2 CA4 OR10Q1 RAPSN TRGV3 TRPV5 TRPV4 TRPV6 TRPV2 FGFR4 FGFR2 FGFR3 FGFR1 AVPR2 AP2S1 PTGFR TRAT1 SUSD2
SLC26A11 PATJ SDCBP OR13D1 OR12D1 OR12D2 OR12D3 BRS3 OR2W3 OR2W1 SLC39A1 SLC39A2 SLC39A4 SLC39A6 RET OR51D1 CYLD HCRTR2 OR52E8 OR5F1 SLC23A1 OR52W1 CORO1A GPR22 GPR20
GPR21 GPR26 GPR25 KCNMB3 KCNMB2 KCNMB4 PLXNB1 OR4S1 OR4S2 GYPA GYPC SNAP25 SNAP23 TNFSF12 TNFSF11 OR52A4P ASPH SSTR2 SSTR5 SSTR4 LDLRAP1 CTNNB1 WNK2 ATP1B2 ATP1B1
SNX5 ORAI1 GABRA5 GABRA4 GABRA6 GABRA1 GABRA3 GABRA2 NPY5R NEU1 NEU3 OPRL1 SLC30A5 SCNN1G HLA-DPB1 XKR8 RAF1 EFNA4 EFNA3 MACF1 OR6Q1 SIGLEC9 SIGLEC6 SIGLEC1 FOLR2
LILRB1 CDC42 PLCH2 OPN1MW2 NPSR1 SLC16A8 SLC16A1 SLC16A3 SLC16A4 SLC16A7 SLC16A6 CACNA1A CACNA1C CACNA1D CACNA1F SLC22A13 PJA2 DDR1 OR6M1 DSG2 KCNJ6 KCNJ4 OR2J2 OR2J3 TMEM198
RNF43 IL17RC IL17RA TEC REPS1 RAP2B DAPP1 OR4K5 OR4K1 OR4K2 GJB1 GJB3 GJB2 GJB5 GJB4 MARCHF1 TMEM100 OR2AG2 OR2AG1 QRFPR NME1 EPB42 TIAM1 OPRD1 NHERF4
ATP8A2 ATP8A1 CYP4A11 OR10A3 OR10A2 OR10A5 OR10A4 OR10A7 OR10A6 PDZD11 UMOD DSTYK NF2 OR6Y1 LEPR OR6C65 SCARB1 NCF1C TRPC3 TRPC6 TRPC4 TNFSF15 TNFSF14 OR2T29 OR2T27
NOD1 TCHP CASP8 AKT1 AKT2 PKD1L3 HYAL2 NCF1 NCF4 OR8I2 DPEP1 OR2B2 OR2B3 OR2B6 IFNAR2 IRAK1 ACVR1C GABBR2 SSTR1 TNK2 ADGRG4 OR2S2 GPR151 GPR156 GPR158
TM4SF1 BACE1 PKP4 ELMO1 OR5K4 OR5K1 OR5K2 OR5K3 TIRAP PLXDC1 NOXO1 RAB13 RAB14 OR4C5 OR4C6 OR4C3 DCBLD2 SLC35G2 SLC35G1 PDYN OR4K15 OR4K14 OR4K17 OR1A2 OR1A1
GFRA4 GFRA3 NECTIN2 EHD2 EHD1 SNX9 OR2A42 PDIA6 CD160 CD164 MUC1 CRB1 CRB3 CRB2 ADRB2 CD40LG OR13F1 CCRL2 PPP1R9B POPDC1 BTC BTK HCRTR1 PRMT8 OR10V1
CD200 CX3CL1 OR51A7 HTR5A ADA CD1D CD1E CD1B CD1C CD1A MC4R OR52A5 SPAM1 CD14 CD19 ENPEP OR4F15 OR4F16 OR4F17 PLCG1 OR8A1 OR2Z1 FCGR1CP FCGR1BP KITLG
SLC46A1 OR51G2 OR51G1 ALOX15 ALOX12 SEMA6D SEMA6B SEMA6C SEMA6A SCN2B OR7A10 DNER OR5C1 IFITM3 ADGRE5 ADGRE1 ADGRE3 ADGRE2 ATP11C LIPH OR5B12 CCDC88A RXFP3 RXFP2 RXFP4
SLC26A4 SLC26A6 SLC26A8 LRRC8A OR52H1 GPR52 GPR55 EFNA5 PPP3R1 OR1I1 EGFR JAG1 AJUBA CHRNG CHRND CHRNE PROKR1 PROKR2 CDH1 CDH3 CDH4 CDH7 CDH6 OR2J4P RACGAP1
SLC5A7 CARD14 SLC6A3 SLC6A1 SLC6A6 SLC6A5 SLC6A4 SEPTIN5 YES1 HTR6 HTR7 PLEC FNBP1 BTN3A2 BTN3A3 OR11H1 OR11H6 OR11H4 OR6C76 OR6C70 ALK LILRA6 TGOLN2 MAL2 AGTR2
AGTR1 CD4 CD5 CD2 CD9 CD274 MAS1L ADCYAP1R1 ABCC4 ABCC2 RYR1 SLCO3A1 ENPP6 BTN3A1 CCKAR FOLR1 RIT2 RIT1 HRH4 HRH2 HRH3 TMPRSS11D EDA OR5P3 OR5P2
XPNPEP2 LHCGR OR1Q1 GJA1 GJA3 GJA4 GJA5 GJA8 EIF2B1 NDRG1 PLPP5 SRC PLAUR SLCO1B3 PIGR PIGY NTRK1 NTRK2 GPR3 CMKLR2 GPR4 PTOV1 PRLHR AKAP7 DNAJC5
NEO1 ATP6V1B1 P2RY8 P2RY2 P2RY1 P2RY6 P2RY4 OR6T1 MEP1B ANGPT1 GUCA1B SLC67A1 SLC22A17 SLC22A14 SLC22A12 SLC22A11 FFAR2 FFAR3 ERBB2 ERBB3 SHC1 FPR1 FPR2 FPR3 OR2A25
RHBDL2 CD300E PTPRR PTEN OR2A1 OR2A2 OR2A5 OR2A4 OR2A7 PLEKHO1 OR51J1 LIPE LIPI OR10AD1 GPR160 SLC4A10 OR5H6 OR5H1 OR5H2 OR4N2 OR4N4 OR4N5 GABRB2 GGTLC2 TOLLIP
IL1RAPL1 OR2T3 TMEM97 MTNR1B MTNR1A GNAI2 GNAI3 GNAI1 SLC16A5 OR1F1 GGT2P GGT1 GGT6 GGT7 GGT5 PTPRU PTPRT PTPRE PTPRC PTPRO PTPRM PTPRK PTPRJ IFIT5 GGTLC1
GGTLC3 TNFSF13B APC2 SLC25A13 CLDN9 CLDN1 CLDN5 CLDN7 SNX27 ARAP1 RDX FGFRL1 PARK7 KIT TNFRSF17 TNFRSF18 TNFRSF1B AMBP ERBIN CCR6 OR7C2 OR7C1 AP2M1 OR6C3 OR6C2
OR6C1 OR6C6 OR6C4 GHSR PDE9A LRP12 MAS1LP1 BBS9 BBS1 BBS2 BBS7 SLC50A1 CLDN8 MAL OR2J1 ARF6 RAB11FIP2 CLIP3 CD44 CD40 PAK1 KCNG3 KCNG4 OR8D4 OR8D1
OR8D2 GAS1 OR2Y1 WASHC2C FYN FCGR2B FCGR2C CALCR OR51B5 OR51B4 OR51B6 OR51B2 FCER2 ANXA13 CD79B CD79A OR52D1 MAPKAP1 PTP4A1 PTP4A2 ULBP2 ULBP3 ULBP1 OR4F3 OR4F6
OR4F4 OR4F5 OR5B21 OR2AT4 HCN2 HCN4 SGK1 ACP1 CACNA1S TMEM11 AMPH ACP3 OR1N2 OR1N1 HLA-DRA IL17RB IFNLR1 OR11A1 TEK OR2A12 OR2A14 STXBP1 STXBP3 STXBP2 S1PR3
S1PR2 S1PR1 S1PR5 S1PR4 PRKCH PRKCA PRKCB PRKCE PRKCD PRKCQ SYK FLT3LG NSF PI4K2A TLR2 TLR1 TLR4 PLEKHA1 L1CAM GZMA GZMB SLCO4A1 OR6K3 OR6K2 OR6K6
SCIMP MIP GHRHR SNCA SLAMF1 PODXL MC1R ZAN GAREM1 SLC9A6 SLC9A1 ARHGEF39 ESR1 FAS FAP CFTR TLCD3A GLP2R OR2L5 OR2L2 OR2L8 IFNL1 ADGRB2 OSCP1 LSP1
MYOT MYOF MYO6 INSRR SLC12A7 SLC12A3 SLC11A2 OR4Q3 OR4Q2 FURIN GJD3 GJD2 CCR1 CCR2 CCR3 CCR4 CCR5 CCR7 CCR8 CCR9 S100P CLDN20 CASP10 ATP2B1 ATP2B3
ATP2B2 ATP2B4 DLC1 C2CD5 CNTFR TACR3 TACR2 TACR1 SH2B2 OR10K2 OR10K1 PTCHD1 OR4A4P OR6S1 ADI1 C9 CD320 PPP1R16B SOCS7 SOCS6 IL1R2 ITPR3 IL7R OR51A1P ARFIP2
TRIP10 OR2D2 OR2D3 FGFBP1 TAS1R1 TAS1R3 TAS1R2 PLEK2 PACSIN2 OR10AG1 OR52M1 GPR135 GPR139 PNPLA2 GPR88 GPR82 GPR83 GPR84 NOXA1 FASLG MPDZ BEST3 BEST2 BEST1 BEST4
PDPK1 OR13H1 ACE2 OR2L13 SRGAP3 SRGAP2 DYNAP PTK2B PROM1 SLC41A1 SLC41A3 CNTN1 CNTN4 IQGAP1 OR10C1 ATP6V1G3 ATP6V1G1 LAMTOR1 STRN3 KDR GPSM1 SLC22A1 SLC22A8 PILRB KL
OR10X1 AMOT OR7D2 OR7D4 DYSF HTR3A OR2F2 ATP4A ATP4B PKHD1 ADORA2A ADORA2B CD72 GNB1L OR8G1 OR8G2P MAGI2 OR10D4P BST1 BST2 GCSAM LY6D OR51M1 GPR37L1 CMKLR1
OR52E6 OR52E5 OR52E4 OR52E2 SCAMP5 TSPAN1 TSPAN4 TSPAN9 OR5M8 OR5M9 OR5M3 HSP90AA1 RAB35 OR4A5 HSPA8 LIFR SHROOM4 BDKRB1 BDKRB2 NOSTRIN CYP4F2 OR52K2 OR1C1 OR11H12 SEPHS1
VASP IFNGR2 GGTA1P RPS3 RPSA ADRB1 ADRB3 ACSL6 NEDD4 NEURL1 TMPRSS2 TMPRSS5 TMPRSS6 ANO5 ANO6 ANO7 ANO1 OR52R1 OR10P1 GIPR MELTF SLC1A5 SLC2A4 SLC2A1 OR6F1
CEACAM1 CEACAM5 CEACAM6 CEACAM8 OR6C68 ADD3 ADD2 ADD1 PKD2L1 JADE1 OR9G4 OR9G1 DPP4 GOT2 OR2T8 OR2T6 OR2T4 OR2T5 OR2T2 OR2T1 DUSP3 OR51E2 RHCG FFAR1 SEMA4D
SEMA4G GLP1R SCN4B KCNQ4 KIR2DL3 KIR2DL2 KIR2DL1 KIR2DL4 ADGRG7 ADGRG5 ADGRG3 ADGRG2 MGAM VN1R2 VN1R1 VN1R4 MYH9 CADM1 PIP5K1C PIP5K1A GNRHR2 GPR39 GPR32 GPR35 OR1K1
CAPN2 CLDN12 CLDN11 CLDN16 CLDN17 CLDN14 CLDN15 CLDN18 CLDN19 IGFLR1 PIM1 LTB4R2 NFASC PARVB NTM AVPR1B AVPR1A MCHR2 MCHR1 YIPF3 UNC93A OR10H2 OR10H3 OR10H1 OR10H4
OR10H5 C3AR1 USP8 USP6 OR6N1 OR6N2 PTH1R PDE4A ARC MEGF10 ATRN SELENOK SLC7A10 GNGT2 CAVIN1 ITGA9 ITGA5 ITGA6 ITGA7 ITGAX ITGAM ITGAE IGF2R SLC36A1 ART1
CRTAM UPK2 CFB ITGA2B PTCH1 UPK1A PTPN12 LPAR1 TDG CIP2A EBP LNPEP RAB3GAP2 SLC36A2 FCER1G SH3KBP1 EVI2B SLC18A3 SLC18A2 SLC17A4 SLC17A7 SLC17A1 SLC17A2 CHMP4A CHMP4B
STS PPP3CB ADRA2A ADRA2B SYT1 SYT2 SYT6 IGKV1-17 MARCO SMPD2 ENO3 CNGB1 CCDC70 MAP1B UNC5A EPB41L1 EPB41L2 EPB41L5 WNT3 WNT1 WNT6 WNT4 BOC CNR2 ADAM11
ADAM15 ADAM17 PCSK9 PPP1R13B MPHOSPH9 MPHOSPH8 ADSS2 JPT2 HLA-DMB CDC42EP1 CDC42EP4 GPRC6A C4B ADCY4 ADCY6 ADCY8 ADCY9 SLC22A2 PCDHAC2 KCNA7 KCNA4 KCNA2 KCNA3 KCNA1 IGKV2-30
SERPINB2 HFE SLC7A6 HLA-A HLA-G HLA-F SLC7A1 RIPK1 GLIPR1 EZR SPART SPTA1 ADGRL1 TSPAN12 TSPAN13 TSPAN14 TSPAN15 NOTCH1 RAPGEF3 EHMT1 ADIPOR1 CFAP418 GPC2 GPC3 GPC5
GPC6 ALDH3A1 CLEC1A CLEC1B TRIM4 DCC CDH24 MOG RILPL1 IFI30 TRBC1 TRBC2 PLCD3 PLCD1 SOS1 CLEC4A RYK SLC38A5 SLC38A1 SLC38A2 RIF1 NCR3 SCN1B UBA52 FANCG
ATP10A ATP10D SLC6A20 CTSZ EMB PDPN GPR65 ANO10 PDGFC VAV1 UBAC1 TSPYL2 CDH17 NTN4 NRP2 STRAP STRA6 SIGLEC16 SIGLEC14 SIGLEC15 NLGN1 HS6ST1 YWHAH ROCK1 HTR1B
PLD2 RRP8 SCNN1D BCORL1 AQP11 AMN EPHA8 EPHA4 ARL2 TH IGKV3-11 IGKV3-15 ARL13B SLC4A5 SLC4A7 SLC4A3 SLC4A2 SLC4A8 KNTC1 TRAK2 IGSF6 ITGB6 KCNA10 FGR FGG
FGA FGB LY96 RCE1 ABCB1 KCNV1 LRP2 LRP6 LRP5 LRP8 HLA-DOA HLA-DOB MAP2 MAP4 DAAM1 MSR1 CHRNA9 SIRPG SIRPA IGKV3-7 IL3RA CDCA5 ASTL RHBDL1 IGF2
IGF1 DYNLL1 DYNLL2 EPGN SLC31A2 PCDHA10 PCDHA13 SFRP1 WBP4 ANKRD20A3P ANKRD20A1 P2RX1 P2RX3 P2RX5 P2RX4 P2RX6 FZD10 DSP THBD IGLV2-23 SCARF1 TRPC4AP GRIN3B CERK LIN7C
